GO term: small GTPase-mediated signal transduction
Species: Caenorhabditis elegans
Database: Gene Ontology annotations
Description: An intracellular signaling cassette in which a small monomeric GTPase relays a signal.
Identifier: GO:0007264
Synonyms: small GTPase mediated signal transduction
Parent terms: is a intracellular signaling cassette
Child terms with annotated genes: Ras protein signal transduction (22); Rho protein signal transduction (8); Rac protein signal transduction (4); Rab protein signal transduction (4); Ral protein signal transduction (2); Rap protein signal transduction (8)
Aspect: biological process
Evidence codes: IBA biological aspect of ancestor; IDA direct assay; IEA electronic annotation; IGI genetic interaction

Genes annotated directly (4):
- ced-10 (Ras-related protein ced-10): involved in, IDA PMID:10707082
- gbas-1 (G-protein alpha subunit activating protein gbas-1): involved in, IDA PMID:26659249
- rlbp-1 (Rho-GAP domain-containing protein): involved in, IEA; IBA
- tiam-1 (DH domain-containing protein): involved in, IGI with cdc-42 PMID:22570618

Genes annotated directly: involved in, IEA (13):
dock-11, epac-1, F46H5.4, gdi-1, plc-1, pxf-1, R05G6.10, rep-1, rgef-1, rgl-1, sos-1, Y34B4A.4, ZK970.8

Genes annotated directly: involved in, IBA (10):
- drn-1 (GTP-binding protein drn-1)
- vav-1 (Protein vav;Protein vav-1)
- hgap-1 (Rap-GAP domain-containing protein)
- tag-325 (Rho-GAP domain-containing protein;WW domain-containing protein tag-325)
- T26C12.3 (RING-type domain-containing protein)
- rheb-1 (GTP-binding protein Rheb homolog 1)
- pac-1 (GTPase-activating protein pac-1;PH domain-containing protein;Rho-GAP domain-containing protein)
- rga-1 (Rho GTPase-activating protein 68F;Rho-GAP domain-containing protein)
- ssr-2 (Sperm-Specific family, class R)
- rhgf-3 (DH domain-containing protein)

Further genes annotated to more specific terms (35):
- gpa-12 (Guanine nucleotide-binding protein alpha-12 subunit)
- rap-3 (RAP homolog (vertebrate Rap GTPase family))
- eps-8 (SAM domain-containing protein;SH3 domain-containing protein)
- rab-35 (Ras-related protein Rab-35)
- eor-1 (C2H2-type domain-containing protein;Zinc finger protein)
- let-502 (Rho-associated protein kinase let-502)
- ras-1 (R-RAS related)
- rab-33 (Ras-related protein Rab-33)
- ral-1 (small monomeric GTPase)
- ksr-2 (Kinase suppressor of Ras B)
- rac-2 (Ras-related protein rac-2)
- ctn-1 (Alpha-catulin)
- let-60 (Ras protein let-60)
- cav-1 (Caveolin;Caveolin-1)
- D1081.4 (GTP-binding protein)
- rab-21 (Ras-related protein Rab-21)
- bar-1 (Beta-catenin/armadillo-related protein 1)
- rap-1 (Ras-related protein Rap-1)
- rga-5 (Rho-GAP domain-containing protein)
- rhi-1 (putative rho GDP-dissociation inhibitor)
- nish-1 (PX domain-containing protein)
- cyk-4 (Rac GTPase-activating protein 1)
- ksr-1 (Kinase suppressor of Ras A)
- rap-2 (small monomeric GTPase)
- ZK669.5 (GTP-binding protein Rheb;GTP-binding protein Rhes)
- brap-2 (BRCA1-associated protein homolog 2)
- D1081.12 (Exported protein)
- hgap-2 (Ral GTPase-activating protein subunit alpha/beta N-terminal domain-containing protein;Rap-GAP domain-containing protein)
- rab-39 (Ras-related protein rab-39)
- mek-2 (Dual specificity mitogen-activated protein kinase kinase mek-2)
- Y71H2AM.12 (Ras-related protein Rab-18)
- lin-45 (Raf homolog serine/threonine-protein kinase)
- ras-2 (R-RAS related)
- mpk-1 (Mitogen-activated protein kinase mpk-1)
- kbrl-1 (NF-kappa-B inhibitor-interacting Ras-like protein)
